Organism: Homo sapiens
Source: miEAA, miRWalk GO mature

microRNAs (25):
hsa-let-7b-5p hsa-miR-1-3p hsa-miR-1180-3p hsa-miR-124-3p hsa-miR-141-3p hsa-miR-185-5p hsa-miR-193b-3p hsa-miR-200c-3p hsa-miR-205-5p hsa-miR-21-5p hsa-miR-224-5p hsa-miR-26b-5p hsa-miR-324-3p hsa-miR-335-5p hsa-miR-338-5p hsa-miR-34a-5p hsa-miR-34b-3p hsa-miR-375-3p hsa-miR-484 hsa-miR-524-5p hsa-miR-545-3p hsa-miR-562 hsa-miR-744-5p hsa-miR-9-5p hsa-miR-98-5p

microRNA set: GO0035909 aorta morphogenesis
